Organism: Homo sapiens
Source: Harmonizome dataset NURSA Protein Complexes
Set type: protein complex
Association: protein-protein complex associations by identification of protein in complex recovered using IP-MS
Measurement: protein complex by immuno-precipitation followed by mass spectrometry

Genes (185):
ACLY ACTG1 ACTG2 ACTL6A AGRN AHNAK ANLN APTX ATP5F1B BORCS6 C4B CALD1 CBX8 CCAR2 CCT6A CDC5L CEP290 CHD8 CPS1 CSTF2 CSTF2T DCD DDX17 DDX21 DDX41
DDX5 DIAPH3 DOCK6 DOCK7 DOCK8 DSP EEF2 EFTUD2 EHMT1 EIF4A1 EMSY EPRS1 EXOSC10 EXOSC6 EXOSC8 EXOSC9 FHL2 FHL3 FLNA FNDC11 FUBP1 GAPDH GAPVD1 GCN1 GOLGA3
GPI GSDMC GTF2I GTF3C1 H1-2 HCFC1 HLTF HNRNPK HNRNPM HNRNPU HRNR HSP90AA1 HSP90AB1 HSP90B1 HSPA1B HSPA1L HSPA2 HSPA5 HSPA6 HSPA8 HSPB1 HSPD1 IARS1 IGFBP3 INPPL1
IPO5 IQGAP1 KDM1A KIF23 KIF2C KNSTRN KPNA1 LARS1 LDHA LIG3 LRCH1 LRRC47 MAD1L1 MARS1 MATR3 MKI67 MPRIP MSH2 MTREX MYH9 NAT10 NMNAT1 NOLC1 NOP2 NOP56
NOP58 NPM1 NUCLEOLIN NUMA1 NUP107 NUP133 OXSR1 PAICS PARP1 PBRM1 PCBP1 PCMT1 PDS5A PGAM5 PKD2 POLDIP3 POLR1A POLR1C POLR1E POLR1G POLR2E PPP2CB PRDM10 PRKDC PRPF19
PRPF6 RACGAP1 RBBP5 RFC3 RFC4 RFC5 RNF20 RPL10A RPL13 RPL7 RPL7A RPL8 RPLP0 RPRD2 RPS3 RPS3A RPS8 RUVBL1 RUVBL2 SEC61B SIPA1 SMAD3 SMARCA5 SMARCC2 SMARCE1
SMC1A SNRNP200 SNRPB SOX13 SPACA7 SPAG5 SYMPK TARDBP TCEAL1 TCOF1 TCP1 TMED9 TOP1 TOP2A TOP2B TRIM21 TUBA1C TUBA3E TUBAL3 TUBB TUBB2A TUBB4B TUBB6 TUBB7P U2AF1
UBE3B VIM VIPAS39 VPS33B WIZ XPO5 XRCC6 YWHAZ ZBTB35 ZNF234

Gene set: BL597 (APTX)
